Organism: Homo sapiens
Source: miEAA, GO Annotations indirect mature

microRNAs (14):
hsa-miR-877-3p, hsa-miR-4691-5p, hsa-miR-670-3p, hsa-miR-6852-3p, hsa-miR-2355-3p, hsa-miR-1238-3p, hsa-miR-6749-3p, hsa-miR-3909, hsa-miR-676-3p, hsa-miR-5193, hsa-miR-1236-3p, hsa-miR-660-3p, hsa-miR-6792-3p, hsa-miR-6881-3p

microRNA set: P-type calcium transporter activity involved in regulation of presynaptic cytosolic calcium ion concentration (GO:1905056)
